POU2F1 (POU class 2 homeobox 1)
Homo sapiens, ChEA3 tissue library, colon

Content: genes co-expressed with the factor in samples of this tissue

Co-expressed genes (300):
ZNF507, CACUL1, RSBN1L, POMK, PKN2, OXNAD1, CDKAL1, ZFR, NAA16, FSAF1, DR1, ANKMY1, PIK3R4, RP11-849H4.2, ZNF226, DDX20, ASCC1, TOP3A, ABCC11, CCNT2, CAAP1, METTL15, RP4-613B23.5, SPRTN, TBC1D31,
DOP1A, RP11-77K12.1, NDUFA7, TTLL4, ZNHIT6, PDSS2, AC011513.3, RP11-244H3.4, RP11-561C5.4, PTPDC1, BBS1, STAM2, NDUFC2-KCTD14, GTF2E1, EXOSC3, ZNF687, DCAF6, ZNF576, NPHP3-ACAD11, ABHD13, ECD, METAP1, LRRC24, GPHRA, TMSB4XP4,
TMED5, RP11-20I23.3, MFSD8, LINS1, TAMM41, SUGT1, TRMT2B, PCTP, AC104532.2, CYP39A1, EMC4, GRHL2, SLC38A6, ZNF606, H2BC7, SLC29A3, PIBF1, ZSWIM1, UBE2L5, TENT2, SLC25A53, NRF1, BOLA3, ATXN1, HACE1,
PEX14, UBA5, ARID4B, ZFP64, COPS5, PIN1, CCDC7, ATF1, ZNF232, RETREG3, C1orf52, RP11-80H5.5, AUP1, METTL14, DNM3, TMEM69, TSLIG1, ORC3, ZNF691, SLC35E2A, SOCS4, C1orf210, GALT, ABHD8, SOX30,
GCFC2, TIGD2, INTS4, SYNJ2BP-COX16, ZNF767P, ZNRF2, PIAS1, SPA17, ZNF346, UBR3, TMLHE, CTC-487M23.8, DTNBP1, DCAKD, ATP7A, NDUFA12, DNAJC15, MSL2, DFFB, OTUB1, IQSEC2, CISD1, LAMTOR1, NUDT16L2P, PEX16,
GARIN5A, AC004980.7, AC241585.1, CCDC159, PLPBP, C19orf53, RNPC3, POLR2I, ATAT1, RPTOR, TBCK, OGFOD1, RP11-196G11.1, UBE2E2, ADGRF3, TTC33, BTD, METTL2A, RBKS, ELF2, CIDECP1, SNRNP40, TAPBP, DUSP28, C12orf43,
ARL6IP6, DDX12P, ZNF577, ETFRF1, DPY19L2P3, SUPT3H, RP11-255H23.2, ATP5PF, PEDS1, TRIP4, RP11-371E8.4, TMEM143, PIGF, RAD51B, FARS2, ALG9, GMCL1, CIAPIN1, RNF146, GSS, POLE2, NOL7, SSBP2, MCEE, ERCC8,
TCERG1, ISCA1, SPRYD4, ZNF706, H2BC4, MTERF1, ARB2A, SDAD1, CWC22, ANAPC10, BLOC1S4, AL358852.1, DCUN1D1, UFM1, PSMD10, PLPP6, F8A3, SGK3, TIGAR, RP11-449H3.3, ATP23, WDFY2, MARCHF3, C14orf119, COMMD3-BMI1,
DHX35, BOLA2, GPATCH2L, CAMTA1, SPIDR, NDUFB6, SFXN5, HECTD2, RP11-26J3.4, MIF4GD, GANC, CUX1, GATB, TECR, MTRR, LLPH, PIP4K2C, CDPF1, LONRF3, MANSC1, HSD17B7P2, IFIH1, FOLR2, OST4, PIN4,
TRMT11, RP5-874C20.8, RNF5, AK8, LXN, TCHP, ACTR3C, ELP4, PRSS3, COG1, PRMT3, MPV17, CHMP6, MRPL43, H2BC18, COMMD7, FPGT, TMEM230, BFAR, SNURF, ZP3, SPIN2B, HAUS7, COA4, MRFAP1L1,
BORCS8-MEF2B, CARINH, PPIL6, GTF3C5, TTC17, ABHD14B, CDADC1, PHC3, CCL15-CCL14, ZNF45, EWSR1, PIK3R2, PIGR, ZDHHC13, C19orf67, NR2C1, ST3GAL6, COMMD10, SMIM15, PRR15L, CDK2AP2, COX6C, DMAC1, KRT8, NBR2,
ARMCX5, DPP8, REEP4, C9orf152, NAA38, CENPM, BRME1, DAD1, ZNG1F, COPE, ERI2, GOLGA7, SLC25A15, STAMBPL1, WASH3P, RP11-497H16.7, GAL3ST2, NDC1, ZNF771, NSRP1, DND1P1, RP11-404P21.8, CTD-3105H18.16, RBX1, TUBGCP5
